OSR1 (Homo sapiens): relations recorded in MSigDB transcription factor motif sets

OSR1 has its expression controlled by ATF1; ATF2; ATF3; CREB1; E4F1; EGR2; EN1; ESR1; FOXF2; FOXO1; GATA3; GTF2A1; GTF2A2; ITGAL; JUN; LEF1; LMO2; MAX; MEIS1; MYB; MYC; MYCN; MYOD1; MYOG; NF1.
OSR1 has its expression controlled by NKX2-1; PAX2; PAX4; REPIN1; SP1; STAT4; TCF3; ZEB1.